Organism: Homo sapiens
Source: miEAA, GO Annotations indirect mature

microRNAs (3):
hsa-miR-1908-5p, hsa-miR-199a-3p, hsa-miR-199a-5p

microRNA set: positive regulation of heparan sulfate binding (GO:1905855)
